Organism: Homo sapiens
Source: Enrichr library DisGeNET
Set type: genes associated with a disease
Resource: https://www.disgenet.org

Genes (63):
TLR2, ICAM1, NPRL3, ASNS, GRIN2A, TUBB3, IFNG, COL6A2, AKT3, NES, TUBB2B, DLG4, EMX2, SLC12A3, SCN2A, TUBB4A, LGI1, PIK3CA, KIF2A, KCNJ6, HSD17B4, CBR1, B4GAT1, KIF5C, TUBB2A,
SLC2A1, AQP4, AGER, HRAS, SEPTIN5, DPYSL3, NDST1, FGFR1, GRIN2B, CUX2, NF2, MAP2, DYNC1H1, TESC, PTEN, AKT1, TUBB, NR4A2, IL6, CNTNAP2, MTOR, TSC1, FAM20C, MAP1B, ARHGAP31,
SNAP29, FOXC1, DCX, TSC2, SLC1A1, WNT1, WDR62, CDK5, KIFBP, DEPDC5, COL4A1, LINGO1, TUBG1

Set: Cortical Dysplasia
